GO term: positive regulation of DNA repair
Species: Bos taurus
Database: Gene Ontology annotations
Description: Any process that activates or increases the frequency, rate or extent of DNA repair.
Identifier: GO:0045739
Synonyms: up regulation of DNA repair; up-regulation of DNA repair; upregulation of DNA repair
Parent terms: is a regulation of DNA repair; is a positive regulation of response to stimulus; is a positive regulation of DNA metabolic process
Regulates: positively regulates DNA repair
Child terms with annotated genes: positive regulation of mismatch repair (2); positive regulation of single strand break repair (1); positive regulation of base-excision repair (1); positive regulation of double-strand break repair (48)
Aspect: biological process
Evidence codes: IBA biological aspect of ancestor; IEA electronic annotation; ISS sequence or structural similarity

Genes annotated directly (10):
- BABAM1 (BRISC and BRCA1 A complex member 1): involved in, IEA; ISS
- BRCC3 (BRCA1/BRCA2-containing complex subunit 3): involved in, ISS; IEA
- DHX9 (DExH-box helicase 9): involved in, IEA; ISS
- EYA2 (EYA transcriptional coactivator and phosphatase 2): involved in, IBA
- EYA3 (EYA transcriptional coactivator and phosphatase 3): involved in, IBA
- EYA4 (EYA transcriptional coactivator and phosphatase 4): involved in, IBA
- RNF168 (ring finger protein 168): involved in, ISS; IEA
- RNF8 (ring finger protein 8): involved in, ISS; IEA
- UIMC1 (ubiquitin interaction motif containing 1): involved in, IBA; IEA
- WRAP53 (WD repeat containing antisense to TP53): involved in, IEA; ISS

Genes annotated directly: involved in, IEA (19):
ACTL6A, TRIM28, CEBPG, TFPT, RUVBL2, INO80C, PRKCD, YY1, BRCA1, TMEM161A, NFRKB, FGF10, SIRT1, CCDC117, ERCC6, EGFR, PCNA, RUVBL1, NPAS2

Genes annotated directly: involved in, ISS (4):
- ABRAXAS1 (abraxas 1, BRCA1 A complex subunit)
- ERCC8 (ERCC excision repair 8, CSA ubiquitin ligase complex subunit)
- TIGAR (TP53 induced glycolysis regulatory phosphatase)
- BABAM2 (BRISC and BRCA1 A complex member 2)

Further genes annotated to more specific terms (45):
- ACTR2 (actin related protein 2)
- TIMELESS (timeless circadian regulator)
- ING3 (inhibitor of growth family member 3)
- AGER (advanced glycosylation end-product specific receptor)
- MRGBP (MRG domain binding protein)
- SPIRE2 (spire type actin nucleation factor 2)
- PARP1 (poly(ADP-ribose) polymerase 1)
- ACTB (actin beta)
- PIAS4 (protein inhibitor of activated STAT 4)
- WDR48 (WD repeat domain 48)
- RIF1 (replication timing regulatory factor 1)
- SIRT6 (sirtuin 6)
- RAD51AP1 (RAD51 associated protein 1)
- SKP2 (S-phase kinase associated protein 2)
- HDGFL2 (HDGF like 2)
- RNF126 (ring finger protein 126)
- FAM168A (family with sequence similarity 168 member A)
- SPIRE1 (spire type actin nucleation factor 1)
- MRNIP (MRN complex interacting protein)
- KMT5B (lysine methyltransferase 5B)
- HDAC10 (histone deacetylase 10)
- SLF1 (SMC5-SMC6 complex localization factor 1)
- DYRK1A (dual specificity tyrosine phosphorylation regulated kinase 1A)
- PRKCG (protein kinase C gamma)
- KMT5C (lysine methyltransferase 5C)
- NBN (nibrin)
- SHLD1 (shieldin complex subunit 1)
- CREBBP (CREB binding protein)
- UCHL3 (ubiquitin C-terminal hydrolase L3)
- FOXM1 (forkhead box M1)
- SLF2 (SMC5-SMC6 complex localization factor 2)
- HELQ (helicase, POLQ like)
- YEATS4 (YEATS domain containing 4)
- OOEP (oocyte expressed protein)
- WHR1 (winged helix repair factor 1)
- VPS72 (vacuolar protein sorting 72 homolog)
- MBTD1 (mbt domain containing 1)
- KAT5 (lysine acetyltransferase 5)
- ZCWPW1 (zinc finger CW-type and PWWP domain containing 1)
- RAD50 (RAD50 double strand break repair protein)
- MAD2L2 (mitotic arrest deficient 2 like 2)
- CYREN (cell cycle regulator of NHEJ)
- WAS (WASP actin nucleation promoting factor)
- PNKP (polynucleotide kinase 3'-phosphatase)
- FUS (FUS RNA binding protein)
